Organism: Sus scrofa
Source: Gene Ontology annotations
Aspect: biological process
Evidence codes: IBA biological aspect of ancestor; IEA electronic annotation

Genes annotated directly (5):
- BACE1 (beta-secretase 1): involved in, IBA; IEA
- A0A287AQB5: involved in, IBA
- BACE2 (beta-secretase 2): involved in, IBA
- IDE (insulin degrading enzyme): involved in, IBA
- ACE (angiotensin I converting enzyme): involved in, IEA

Further genes annotated to more specific terms (10):
NCSTN, APH1A, TREM2, APH1B, PSENEN, LOC100511343, PSEN1, ABCA7, PSEN2, LRP4

GO term: amyloid-beta metabolic process
The chemical reactions and pathways involving amyloid-beta, a glycoprotein associated with Alzheimer's disease, and its precursor, amyloid precursor protein (APP).
Identifier: GO:0050435
Synonyms: amyloid-beta metabolism; beta-amyloid metabolic process; beta-amyloid metabolism
Parent terms: is a metabolic process
Child terms with annotated genes: amyloid-beta formation (8); amyloid-beta clearance by cellular catabolic process (3)
